Organism: Mus musculus
Source: Gene Ontology annotations
Aspect: biological process
Evidence codes: ISO sequence orthology

Genes annotated directly (1):
- Idi2 (isopentenyl-diphosphate delta isomerase 2): acts upstream of or within, ISO

Further genes annotated to more specific terms (7):
Hmgcr, Idi1, Hmgcs1, Acat2, Mvk, Mvd, Pmvk

GO term: isopentenyl diphosphate metabolic process
The chemical reactions and pathways involving isopentenyl diphosphate, an isomer of dimethylallyl diphosphate and the key precursor of all isoprenoids.
Identifier: GO:0046490
Synonyms: IPP metabolic process; IPP metabolism; isopentenyl diphosphate metabolism; isopentenyl pyrophosphate metabolic process; isopentenyl pyrophosphate metabolism
Parent terms: is a phospholipid metabolic process
Child terms with annotated genes: isopentenyl diphosphate biosynthetic process (8)
